Set: negative regulation of reproductive process (GO:2000242)
Species: Caenorhabditis elegans
Database: WormEnrichr library Coexpression Predicted GO Biological Process 2018
Set type: genes predicted for the term from their co-expression with genes already linked to it

Genes (190):
mdt-8, mrp-4, T09F3.2, hrdl-1, cdc-48.1, rcor-1, atx-3, tsp-12, ZK524.4, gld-3, hrpk-1, ced-2, ran-3, gpd-1, cpar-1, sbt-1, sun-1, swah-1, C47E12.2, nfx-1, apx-1, pfn-1, pie-1, mex-6, gla-3,
T12C9.7, sqv-1, F52B5.2, upp-1, mex-5, usip-1, oma-2, sqv-5, nos-1, tdc-1, abi-1, pak-2, tbp-1, unc-57, cgh-1, sip-1, num-1, lst-4, pup-2, szy-4, daz-1, par-5, sqv-7, zipt-7.1, zyg-11,
meg-3, mek-1, act-2, pyk-1, ubc-20, sel-5, ari-1.4, akt-1, T03F1.12, pal-1, bre-3, puf-6, daf-18, acl-3, zer-1, tbc-2, cpg-2, mei-2, ifet-1, pzf-1, cpb-3, cpb-1, C36A4.4, dkf-2, cdc-25.1,
cup-5, ran-1, unc-108, gld-1, rpn-7, rpt-1, sel-11, bath-44, cpg-1, mom-2, flp-3, ptr-2, glp-1, wip-1, rpt-5, ensa-1, nish-1, edc-3, npp-9, hxk-1, cyb-2.2, odr-10, meg-1, his-74, fem-3,
K12D12.5, vacl-14, pkc-1, dab-1, C32D5.11, lin-41, uba-1, mex-1, rab-5, mes-1, meg-4, rde-3, zipt-11, dvc-1, ric-7, C01F1.6, gfat-2, pgap-1, inx-22, gpd-4, zwl-1, ima-2, spr-2, inx-14, npp-22,
cgt-3, cpna-3, aka-1, tbc-8, pde-3, pgm-3, ikke-1, srdf-3, scrm-1, gna-2, wago-4, gen-1, let-92, unc-11, elli-1, ntl-2.2, C04B4.2, snpc-1.2, gon-14, kin-4, fem-2, rml-1, dagl-2, paqr-1, fsn-1,
F01G4.6, drap-1, ooc-3, marc-3, samp-1, puf-3, air-1, let-70, rnp-8, plin-1, zif-1, mel-26, ced-3, cyb-2.1, pitr-1, ima-1, puf-5, lin-45, slfl-5, ctns-1, cyld-1, ZC266.1, hop-1, bath-42, eif-2A,
nasp-2, pos-1, pas-6, ZK973.1, pygl-1, spn-4, rbg-3, sms-1, skn-1, hrde-1, gei-17, mtm-6, meg-2, lem-3, pigv-1
